decreased ribosomal S6 protein phosphorylation during vegetative growth
Schizosaccharomyces pombe, PomBase single-locus phenotype annotations

A cellular process phenotype observed in the vegetative growth phase of the life cycle in which the phosphorylation of the ribosomal small subunit protein S6 is decreased.

Identifier: FYPO:0003827
Synonyms: decreased ribosome S6 phosphorylation during vegetative growth; reduced ribosomal S6 protein phosphorylation during vegetative growth
Parent terms: is a decreased protein phosphorylation during vegetative growth

Genes whose perturbation gives this phenotype (6):
- gad8 (serine/threonine protein kinase (AGC family) Gad8): gad8-K259R (amino_acid_mutation, Not assayed or wild type, Western blot assay) PMID:24247430
- sck2 (serine/threonine protein kinase S6K family Sck2): sck2delta (deletion, Other) PMID:24463365
- tel2 (TTT co-chaperone complex LRR repeat subunit Tel2): tel2-AID (fusion_or_chimera, Not assayed or wild type, Western blot assay) PMID:34686329
- tor2 (TORC1 serine/threonine protein kinase Tor2): tor2-ts6 (amino_acid_mutation, Not assayed or wild type, Western blot assay) PMID:20144990; tor2-ts10 (amino_acid_mutation, Not assayed or wild type, Western blot assay) PMID:20144990
- tti1 (TTT co-chaperone complex, armadillo-type fold subunit Tti1): tti1-AID (fusion_or_chimera, Not assayed or wild type, Western blot assay) PMID:34686329
- tti2 (protein Tti2): tti2-AID (fusion_or_chimera, Not assayed or wild type, Western blot assay) PMID:34686329
